GO term: protein import into peroxisome matrix
Species: Gallus gallus
Database: Gene Ontology annotations
Description: The import of proteins into the peroxisomal matrix. A peroxisome targeting signal (PTS) binds to a soluble receptor protein in the cytosol, and the resulting complex then binds to a receptor protein in the peroxisome membrane and is imported. The cargo protein is then released into the peroxisome matrix.
Identifier: GO:0016558
Synonyms: peroxisome matrix protein import; protein transport to peroxisome matrix
Parent terms: is a peroxisomal membrane transport; is a protein transmembrane import into intracellular organelle; is a protein localization to peroxisome; is a establishment of protein localization to peroxisome
Child terms with annotated genes: protein import into peroxisome matrix, docking (4); protein import into peroxisome matrix, translocation (5); protein import into peroxisome matrix, receptor recycling (5); protein import into peroxisome matrix, substrate release (2)
Aspect: biological process
Evidence codes: IBA biological aspect of ancestor; IEA electronic annotation; ISS sequence or structural similarity

Genes annotated directly (6):
- PEX1 (peroxisomal biogenesis factor 1): involved in, IBA; IEA
- PEX10 (peroxisomal biogenesis factor 10): involved in, IEA; IBA
- PEX26 (peroxisomal biogenesis factor 26): involved in, IBA; IEA
- PEX5 (peroxisomal biogenesis factor 5): involved in, ISS
- PEX6 (peroxisomal biogenesis factor 6): involved in, IBA
- PEX7 (peroxisomal biogenesis factor 7): involved in, IEA; IBA

Genes annotated directly: involved in, IEA (4):
LONP2 PEX12 PEX14 PEX2

Further genes annotated to more specific terms (2):
PEX13, PEX5L
